Gene list: Vascular endothelial cells in Thymus
Species: Homo sapiens
Database: Enrichr library Descartes Cell Types and Tissue 2021
Set type: marker genes of a cell type
Resource: https://descartes.brotmanbaty.org/bbi/human-gene-expression-during-development/

Genes (234):
A2M ABCB9 ABLIM3 ACAD8 ADAMTS9 ADCY4 ADGRF5 ADGRL4 ADH1B ALDH4A1 ANO2 AOC3 APLNR ARAP3 ARG2 ARHGAP29 ASNS BAALC BCAM C15orf61 CACNG3 CALCRL CATSPER3 CAV1 CAVIN2
CCL21 CD244 CD36 CDK9 CFAP161 CHRM3 CLDN5 COL15A1 COL4A1 CRYBG3 CSMD2 DAAM2 DIPK1B DIPK2B DISC1FP1 DLGAP1 DMTN DNAH10 DNAH17 DOCK9 ECSCR EDEM2 EDNRB EFCC1 EGF
EGFL7 ELAPOR2 ELAVL2 ELK3 EMCN ENTREP2 EPAS1 EPHB4 ERG FAM185BP FAM43A FGD4 FGD5 FLT1 FUT4 GASK1B GIMAP1 GJA4 GLIS3 GNG12-AS1 GRAMD1C GZF1 HAPLN3 HCAR1 HID1
HIF3A HMCN1 HOXB3 ID1 IFTAP IGIP IL7 INA INO80C IQCJ-SCHIP1 ISOC1 ITGA1 ITGA6 KALRN KANK3 KCNE1 KCNIP1 KCNJ2 KDR KIF1A LDB2 LENG9 LINC00299 LINC00472 LRMDA
LRWD1 LYVE1 MAPK11 MCAM MECOM MEI1 MEOX2 MET MMP28 MMRN1 MPDZ MPP7 MYCT1 MYH15 MYLK MYO1B MYRIP NALF1 NALF1-IT1 NECTIN2 NFATC1 NFKBIB NHERF2 NHSL2 NOP9
NOSTRIN NOVA2 NPPC NR2F1-AS1 NR2F2-AS1 NR3C2 NRG3 NRN1 NSG2 NUAK1 NYNRIN OSCP1 PALMD PCDH17 PDIA5 PGAP3 PGM5 PKHD1L1 PLVAP PMAIP1 PODXL PPARG PPFIBP1 PRCP PRELID2
PREX2 PROX1 PRR5L PRUNE2 PSPHP1 PTPN14 PTPRB QRICH2 RAB3B RADIL RARB RASGRP3 RASIP1 REEP1 REEP2 RELN RFTN2 RGS6 RHBDL3 RHOJ RN7SL195P RN7SL200P RNF152 RNF220 RNU4-2
RNU7-57P ROBO3 RPP25 RPS23P8 SCARF1 SCHIP1 SEMA3A SEMA6B SGO1-AS1 SHANK3 SHC2 SHE SLC38A4 SLC9C1 SNCG SNHG33 SNTG2 SOX13 SPATA6L SPNS2 ST6GALNAC3 STAB2 STK31 STOM STXBP6
SV2C SYN2 TACR1 TBX2 TCF21 TEFM TEK TFPI TGFA TGM2 THSD1 THSD7A TIE1 TINAGL1 TLL1 TMEM132B TMEM234 TNFRSF11A TPH1 TSPAN7 UBTD1 UBXN6 UPP1 USHBP1 VCF2
VTN VWF WASF3 WWTR1 ZIC2 ZNF223 ZNF436 ZNF521 ZNF77
